Organism: Homo sapiens
Source: Harmonizome dataset DISEASES Text-mining Gene-Disease Association Evidence Scores
Set type: disease
Association: gene-disease associations from automated text-mining of biomedical literature
Measurement: association by text-mining

Genes (122):
- OPTN (optineurin)
- MYOC (myocilin)
- XPOT (exportin for tRNA)
- WDR36 (WD repeat domain 36)
- EDN1 (endothelin 1)
- TMEM182 (transmembrane protein 182)
- SRBD1 (S1 RNA binding domain 1)
- NCK2 (NCK adaptor protein 2)
- RAB8A (RAB8A, member RAS oncogene family)
- OPA1 (OPA1 mitochondrial dynamin like GTPase)
- ELOVL5 (ELOVL fatty acid elongase 5)
- RASSF3 (Ras association domain family member 3)
- TBC1D17 (TBC1 domain family member 17)
- DOCK3 (dedicator of cytokinesis 3)
- TBK1 (TANK binding kinase 1)
- SLC1A3 (solute carrier family 1 member 3)
- SNX16 (sorting nexin 16)
- ATOH7 (atonal bHLH transcription factor 7)
- TBKBP1 (TBK1 binding protein 1)
- RFTN1 (raftlin, lipid raft linker 1)
- SLC1A1 (solute carrier family 1 member 1)
- RASSF5 (Ras association domain family member 5)
- NDC1 (NDC1 transmembrane nucleoporin)
- MYO6 (myosin VI)
- RAB12 (RAB12, member RAS oncogene family)
- ARHGAP21 (Rho GTPase activating protein 21)
- GDF11 (growth differentiation factor 11)
- FHOD1 (formin homology 2 domain containing 1)
- GNS (glucosamine (N-acetyl)-6-sulfatase)
- PARL (presenilin associated rhomboid like)
- OPTC (opticin)
- TPT1 (tumor protein, translationally-controlled 1)
- LMX1B (LIM homeobox transcription factor 1 beta)
- CDKN2B (cyclin dependent kinase inhibitor 2B)
- LPAR1 (lysophosphatidic acid receptor 1)
- GRIN2D (glutamate ionotropic receptor NMDA type subunit 2D)
- ECE2 (endothelin converting enzyme 2)
- CRYAB (crystallin alpha B)
- LOXL1 (lysyl oxidase like 1)
- TANK (TRAF family member associated NFKB activator)
- VAV2 (vav guanine nucleotide exchange factor 2)
- STIP1 (stress induced phosphoprotein 1)
- MT-ATP8 (mitochondrially encoded ATP synthase 8)
- CYP1B1 (cytochrome P450 family 1 subfamily B member 1)
- PADI2 (peptidyl arginine deiminase 2)
- FRMD6 (FERM domain containing 6)
- VAV3 (vav guanine nucleotide exchange factor 3)
- ADCY10 (adenylate cyclase 10)
- ERCC5 (ERCC excision repair 5, endonuclease)
- AGTR2 (angiotensin II receptor type 2)
- RERE (arginine-glutamic acid dipeptide repeats)
- DCLK1 (doublecortin like kinase 1)
- DCT (dopachrome tautomerase)
- GRIN2B (glutamate ionotropic receptor NMDA type subunit 2B)
- NPHP4 (nephrocystin 4)
- MFN1 (mitofusin 1)
- NLRP12 (NLR family pyrin domain containing 12)
- TFRC (transferrin receptor)
- SDCBP (syndecan binding protein)
- DYNC1I2 (dynein cytoplasmic 1 intermediate chain 2)
- MAP3K5 (mitogen-activated protein kinase kinase kinase 5)
- THEM4 (thioesterase superfamily member 4)
- APOE (apolipoprotein E)
- RPGRIP1 (RPGR interacting protein 1)
- SZRD1 (SUZ RNA binding domain containing 1)
- PEX19 (peroxisomal biogenesis factor 19)
- TLR4 (toll like receptor 4)
- IRF6 (interferon regulatory factor 6)
- EDNRA (endothelin receptor type A)
- EDNRB (endothelin receptor type B)
- PTGDS (prostaglandin D2 synthase)
- ERG (ETS transcription factor ERG)
- ARPP21 (cAMP regulated phosphoprotein 21)
- RLBP1 (retinaldehyde binding protein 1)
- MTHFR (methylenetetrahydrofolate reductase)
- PSMA7 (proteasome 20S subunit alpha 7)
- KNG1 (kininogen 1)
- CAV2 (caveolin 2)
- PTGDR (prostaglandin D2 receptor)
- SIX1 (SIX homeobox 1)
- HSPA9 (heat shock protein family A (Hsp70) member 9)
- ECE1 (endothelin converting enzyme 1)
- FCER1A (Fc epsilon receptor Ia)
- WIF1 (Wnt inhibitory factor 1)
- PON2 (paraoxonase 2)
- CALCR (calcitonin receptor)
- SLC6A7 (solute carrier family 6 member 7)
- TYRP1 (tyrosinase related protein 1)
- SFN (stratifin)
- PRSS21 (serine protease 21)
- APOH (apolipoprotein H)
- ZEB2 (zinc finger E-box binding homeobox 2)
- MFN2 (mitofusin 2)
- RDX (radixin)
- ENO2 (enolase 2)
- TP53 (tumor protein p53)
- RPGR (retinitis pigmentosa GTPase regulator)
- PGF (placental growth factor)
- CRP (C-reactive protein)
- LAX1 (lymphocyte transmembrane adaptor 1)
- H4C11 (H4 clustered histone 11)
- H4C12 (H4 clustered histone 12)
- H4C15 (H4 clustered histone 15)
- H4C8 (H4 clustered histone 8)
- H4C9 (H4 clustered histone 9)
- H4C4 (H4 clustered histone 4)
- H4C3 (H4 clustered histone 3)
- H4C6 (H4 clustered histone 6)
- H4C1 (H4 clustered histone 1)
- H4C2 (H4 clustered histone 2)
- H4C5 (H4 clustered histone 5)
- H4C14 (H4 clustered histone 14)
- H4C13 (H4 clustered histone 13)
- H4C16 (H4 histone 16)
- GRIN2A (glutamate ionotropic receptor NMDA type subunit 2A)
- CHEK2 (checkpoint kinase 2)
- KLK1 (kallikrein 1)
- THBD (thrombomodulin)
- RNASE2 (ribonuclease A family member 2)
- ATG5 (autophagy related 5)
- ADRB1 (adrenoceptor beta 1)
- NOS3 (nitric oxide synthase 3)

Set: low tension glaucoma
